# positive regulation of organelle assembly

Organism: Macaca mulatta
Source: Gene Ontology annotations
Aspect: biological process
Evidence codes: IEA electronic annotation

Any process that activates or increases the frequency, rate or extent of organelle assembly.

Genes annotated directly (3):
- CEP120 (centrosomal protein 120): involved in, IEA
- CPAP (centrosome assembly and centriole elongation protein): involved in, IEA
- STX18 (syntaxin 18): involved in, IEA

Further genes annotated to more specific terms (68):
ARHGAP35, ATG2A, ATM, CAPRIN1, CCDC15, CCDC88A, CCP110, CEP135, CEP295, CHEK2, CNOT1, CNOT2, CNOT6, CNOT6L, CROCC, CUL3, DYNC1H1, ENTR1, FUZ, GPSM2, GSK3B, IFT20, IFT88, KCTD10, KCTD17,
LRSAM1, MAPK15, MARK4, MNS1, MOAP1, NUMA1, NUP62, PAN2, PAN3, PDCD6IP, PIP4K2A, PIP4K2B, PIP4K2C, POC1B, PPP1R35, RAB11FIP3, RAB3GAP1, RAB3GAP2, RABL3, RALB, RBX1, SASS6, SAXO1, SDC4, SDCBP,
SEPTIN7, SEPTIN9, SH3GLB1, SNX18, SNX30, SNX4, SNX7, SPAG5, STIL, TAPT1, TMEM216, TRIM32, UBAP2L, USP33, VPS4B, WDR45, WIPI1, ZMYND10

Identifier: GO:1902117
Synonyms: up regulation of organelle assembly; up-regulation of organelle assembly; upregulation of organelle assembly
Parent terms: is a positive regulation of organelle organization; is a positive regulation of cellular component biogenesis; is a regulation of organelle assembly
Regulates: positively regulates organelle assembly
Child terms with annotated genes: positive regulation of cytoplasmic mRNA processing body assembly (6); positive regulation of cilium assembly (26); positive regulation of centriole replication (10); positive regulation of cytoplasmic stress granule assembly (2); positive regulation of extracellular exosome assembly (3); positive regulation of spindle assembly (5); positive regulation of autophagosome assembly (20)
